Set: Fused Inner Hair Cell Stereocilia MP:0004533
Species: Mus musculus
Database: Enrichr library MGI Mammalian Phenotype Level 4 2024
Set type: genes associated with a phenotype
Resource: http://www.informatics.jax.org/

Genes (11):
- Cdc14a (CDC14 cell division cycle 14A)
- Elmod3 (ELMO/CED-12 domain containing 3)
- Myo6 (myosin VI)
- Myo7a (myosin VIIA)
- Pcdh15 (protocadherin 15)
- Ptprq (protein tyrosine phosphatase receptor type Q)
- Rdx (radixin)
- Slc26a4 (solute carrier family 26, member 4)
- Slc7a14 (solute carrier family 7 (cationic amino acid transporter, y+ system), member 14)
- Synj2 (synaptojanin 2)
- Wfs1 (wolframin ER transmembrane glycoprotein)
